GO0097119 postsynaptic density protein 95 clustering
Homo sapiens, miEAA, miRWalk GO mature

microRNAs (6):
- hsa-miR-10a-5p
- hsa-miR-196a-5p
- hsa-miR-378a-3p
- hsa-miR-16-5p
- hsa-miR-128-3p
- hsa-miR-138-5p
